GO term: regulation of myelination
Species: Sus scrofa
Database: Gene Ontology annotations
Description: Any process that modulates the frequency, rate or extent of the formation of a myelin sheath around nerve axons.
Identifier: GO:0031641
Parent terms: is a regulation of cellular process; is a regulation of nervous system development
Regulates: regulates myelination
Child terms with annotated genes: negative regulation of myelination (1); positive regulation of myelination (8)
Aspect: biological process
Evidence codes: IEA electronic annotation; ISS sequence or structural similarity

Genes annotated directly (1):
- PTN (pleiotrophin): involved in, ISS; IEA

Genes annotated directly: involved in, IEA (7):
- SIRT2 (sirtuin 2)
- ZPR1 (ZPR1 zinc finger)
- KIF14 (kinesin family member 14)
- TENM4 (teneurin transmembrane protein 4)
- NKX6-2 (NK6 homeobox 2)
- TNFRSF1B (TNF receptor superfamily member 1B)
- LGI4 (leucine rich repeat LGI family member 4)

Further genes annotated to more specific terms (8):
CDK18, CST7, EGR2, TMEM98, RNF10, MAG, ZNF488, TPPP
